Transcription factor: IRF7 (interferon regulatory factor 7)
Species: Homo sapiens
Database: ChEA3, ARCHS4 co-expression library
Content: the 300 genes whose expression follows the factor's most closely across public RNA-seq samples

Co-expressed genes (300):
PARP10, MX2, MX1, OAS2, OAS1, OAS3, IFI35, LGALS9, TAP1, NCF1C, TYMP, UNC93B1, HELZ2, SECTM1, IFIT3, HLA-A, NCF1, NADK, EPSTI1, LILRB2, HLA-B, APOBEC3A, LY6E, ISG15, LILRB3,
FFAR2, HCK, CYBA, OGFR, PILRA, PML, IRF8, CYTH4, SBNO2, DHX58, WAS, NCF1B, SPI1, SIGLEC14, GMIP, CMPK2, ISG20, LILRA5, PARP12, TNFRSF1B, HLA-C, GPSM3, SAMD9L, HLA-E, LSP1,
OSCAR, TRIM25, BATF2, TCIRG1, RSAD2, FMNL1, ARHGAP27, EFHD2, ADAM8, SIGLEC5, NFAM1, ADGRE5, EHD1, CORO1A, IFI44, CFP, SIGLEC1, ARRB2, VASP, ARHGAP45, LILRA6, CXCR1, CEACAM3, SHKBP1, IFITM2,
NCF2, TRIM22, AQP9, RNF19B, NFKB2, SLAMF7, CSK, AP5B1, IRF9, FGR, RHOG, IFITM3, LRRC25, TNIP1, IFIH1, ARHGAP30, NCF4, BCL3, PPP1R18, LYN, TLR9, TYROBP, FPR1, TNFSF10, IFI6,
RAC2, PTPN6, STAT2, ABTB1, TRANK1, PRKCD, ICAM3, MPEG1, MYO1F, FGD3, GSDMD, SELL, CD53, USP18, PLEKHO2, MYO1G, TAP2, SIPA1, LILRA3, ZDHHC18, CCR1, ARAP1, TNFRSF14, HCLS1, LAPTM5,
LITAF, MOB3A, ELF4, ITGB2, ARHGAP4, THEMIS2, NAPA, STAT6, MYD88, RIN3, NBEAL2, ADGRG3, DOK3, LIMD2, SMAP2, HK3, GRK2, ABCA7, MVP, LILRB1, FCGR3B, CCDC88B, RARA, S1PR4, FPR2,
ARHGEF1, IL1RN, IFI44L, R3HDM4, ALOX5, PIK3CD, IL10RA, CIMAP1B, MSRB1, GLT1D1, LRP10, IRF5, CD37, IRF1, CASP1, TRAF1, FCGR3A, DDX60L, STX11, AKNA, GNAI2, SHISA5, PRKD2, RAB43, SH3BP1,
RASGRP4, SLC12A9, ATG16L2, TNFRSF10C, PTK2B, TFEB, TLR8, PARVG, TGFB1, MMP25, RGS19, PLEKHO1, STAT1, FRAT1, SASH3, LAP3, CLEC4E, RPS6KA1, SIGLEC9, HLX, CXCR2, LCP1, GRAMD1A, MGAT1, NAGK,
MNDA, ZBTB7B, GRN, SQOR, STK10, CYTH1, SP110, XPO6, SAP25, IL27, OTOF, STXBP2, XAF1, FAM157A, HERC5, SLC15A3, UBE2L6, RBCK1, NINJ1, CEBPB, GBP1, IRF2, RELB, FCN1, CD48,
C5AR1, BST2, IFIT2, RGS14, CD274, UBALD2, LILRA2, LCP2, CSF3R, HRH2, APOL3, PSD4, MAN2B1, PIK3R5, NOD2, ZBP1, MAP3K11, STK40, LILRB4, PTAFR, ADORA2A, DYSF, GRK6, NTNG2, S100A9,
CCR5, TBC1D10C, TYK2, CTSS, IL4R, ZNF467, RNF213, ZYX, RASAL3, ACOD1, FLOT2, EHBP1L1, DPEP2, SLC2A6, SOCS3, PARP14, PSMB10, CD40, PLEK, FERMT3, UNC13D, ACAP1, IL6R, ITGAX, FGD2,
PIM3, GIMAP1-GIMAP5, ELL, SIRPB1, MAPKAPK2, CSF2RB, SEMA4A, SLC43A2, HCG27, MED25, LRCH4, SCO2, WIPF1, GPBAR1, PROK2, LIMK2, LFNG, HCAR2, CD74, TNFRSF1A, YPEL3, GLIPR2, FRAT2, MXD1, SIRPB2
